Sec61 translocon complex
Rattus norvegicus, Gene Ontology annotations

A translocon complex that contains a core heterotrimer of conserved alpha, beta and gamma subunits, and may contain additional proteins (translocon-associated proteins or TRAPs); in budding yeast the core proteins are Sec61p, Sbh1p, and Sss1p. The Sec61 translocon complex functions in cotranslational and posttranslational translocation events.

Identifier: GO:0005784
Parent terms: is a translocon complex
Aspect: cellular component
Evidence codes: IBA biological aspect of ancestor; IDA direct assay; IEA electronic annotation; ISO sequence orthology; NAS non-traceable author statement

Genes annotated directly (7):
- Arl6ip1 (ARL6 interacting reticulophagy regulator 1): part of, IEA; ISO
- Sec61a1 (SEC61 translocon subunit alpha 1): part of, IBA; IEA; ISO
- Sec61a2 (SEC61 translocon subunit alpha 2): part of, IBA; IEA
- Sec61b (SEC61 translocon subunit beta): part of, IEA; ISO
- Sec61g (Sec61 translocon subunit gamma): part of, ISO
- Ssr3 (signal sequence receptor subunit 3): part of, NAS PMID:7916687
- Ssr4 (signal sequence receptor subunit 4): part of, IDA PMID:7916687
